# Hyperglycemia, Postprandial

Organism: Homo sapiens
Source: Enrichr library DisGeNET
Set type: genes associated with a disease
Resource: https://www.disgenet.org

Genes (27):
PTGS2, PRKCB, NQO1, INS, HSD11B1, AGER, LEPR, SIM1, GYS2, PRDX4, SP1, KCNJ18, FBN1, IRS2, NFE2L2, SHPK, CACNA1S, GCG, GABRA3, KCNE3, NOS3, INSR, HMGA1, GPX1, SCN4A,
GCK, COL3A1
